GO term: metanephric mesenchymal cell differentiation
Species: Sus scrofa
Database: Gene Ontology annotations
Description: The process in which relatively unspecialized cells acquire specialized structural and/or functional features that characterize the mesenchymal cells of the metanephros as it progresses from its formation to the mature state.
Identifier: GO:0072162
Parent terms: is a mesenchymal cell differentiation involved in kidney development; part of metanephric mesenchyme development
Aspect: biological process
Evidence codes: IEA electronic annotation; ISS sequence or structural similarity

Genes annotated directly (3):
- TCF21 (transcription factor 21): involved in, IEA
- OSR1 (odd-skipped related transcription factor 1): involved in, IEA
- STAT1 (signal transducer and activator of transcription 1): involved in, ISS
